Organism: Homo sapiens
Source: Probes & Drugs

Targets (8):
- PRKD2 (protein kinase D2): inhibitor; biochemical pActivity 6.17
- CSNK2A1 (casein kinase 2 alpha 1): inhibitor; biochemical pActivity 6.96
- MYLK3 (myosin light chain kinase 3): inhibitor; biochemical pActivity 6.52
- CDC42BPA (CDC42 binding protein kinase alpha): inhibitor; biochemical pActivity 5.66
- PRKX (protein kinase cAMP-dependent X-linked catalytic subunit): inhibitor; biochemical pActivity 6.15
- CSNK2A3 (casein kinase 2 alpha 3): inhibitor; biochemical pActivity 6.96
- AAK1 (AP2 associated kinase 1): inhibitor; biochemical pActivity 6.13
- CSNK2A2 (casein kinase 2 alpha 2): inhibitor; biochemical pActivity 7.1

Compound: RO4554339-000
